Organism: Homo sapiens
Source: DisGeNET, all sources
Class: Disease or Syndrome

Score 0.3 or more (3):
- KCNN4 (potassium calcium-activated channel subfamily N member 4)
- PIEZO1 (piezo type mechanosensitive ion channel component 1 (Er blood group))
- SLC4A1 (solute carrier family 4 member 1 (Diego blood group))

Score below 0.1, mostly text-mined (17):
DHS, ADD1, ADD2, ALB, ANK1, CAST, CDA, CYP2C19, CYP2C9, CYP2C18, STOM, HLA-B, LCT, PPARG, HAMP, ERFE, LOC111674464

Disease: Xerocytosis
UMLS: C0272051
